Set: Sofosbuvir-Down Sars-Cov-2-S1-1
Species: Homo sapiens
Database: Enrichr library Enrichr Users Contributed Lists 2020
Set type: gene lists contributed by users
Resource: https://maayanlab.cloud/Enrichr

Up-regulated or higher (72):
ATF3, B2M, BIRC3, BST2, CCL5, CD274, CTSS, CXCL10, CXCL11, CXCL9, CYLD, DDX60, DTX3L, EPSTI1, GBP1, GBP2, GBP3, GBP5, HELZ2, HERC6, ICAM1, IFI35, IFI44, IFI44L, IFIH1,
IFIT1, IFIT1B, IFIT2, IFIT3, IFITM2, IFITM3, IKZF3, IL7R, IRF1, IRF9, ISG15, ISG20, JAK2, KLF6, LAMP3, LAP3, MX1, MX2, MXD1, NMI, OASL, PER1, PIK3AP1, PNPT1, PRKD2,
PTGER4, RNF19B, RSAD2, RTP4, SAMD9L, SAMHD1, SECTM1, SLFN5, SP100, SP110, TDRD7, THEMIS2, TLR3, TMEM140, TRANK1, TRIM14, TRIM21, UBA7, UBE2L6, USP18, USP41P, XAF1
